Organism: Homo sapiens
Source: MSigDB 2026.2.Hs, Reactome pathways

Members (327):
CLDN19, CANX, CDH19, BHLHE22, H2AC18, KDM1A, NECTIN3, TNRC6B, WT1, MTBP, SEM1, SEC11A, XIAP, CDH17, FURIN, CTSB, UBC, H4C9, MIR9-1, UBB, PSMC4, PSMB1, FERMT2, OST4, DST,
KLF9, CLDN1, EPS15, CDH1, TGIF2, PSMA3, TCF12, PSMD3, MPHOSPH8, H2BC26, H4C14, PARD3, PXN, FOXJ2, MOGS, CDH24, ADRM1, FOXP2, CLDN2, MDM2, PKM, RELA, H2AC19, LIMS1, HDAC2,
NECTIN2, H2BC3, ILK, H2AC4, AFDN, H3C12, ARHGEF4, H2BC10, PARD6B, ZC3H12A, CDH4, PSMB5, GANAB, NECTIN4, ANK3, PSMA7, CLDN11, EZH2, SNAI1, H4C2, H3C10, PSMD11, CLDN3, PATJ, ZEB1,
ACTG1, KMT5A, H2AC8, TRAF7, H2AB1, PSMB3, PSMC6, ITGA6, PCSK7, CLDN16, TMEM258, H2AX, ZBTB33, TWIST1, CRB3, EED, NFKB1, H2BC14, DNM2, RSU1, H3C3, BANP, PRKCI, TCF3, JAK2,
H2BC17, MAPK3, CLDN17, CLDN22, TLE1, RPN1, LIMS2, H4C16, CBLL1, SRC, ITGB4, DOCK1, STRAP, PSMC1, HOXC8, H3-3A, H2AJ, CSNK2B, TYK2, PSMA4, POMT2, CTBP1, CTNNB1, PARVB, RNF19B,
CDH12, H2AC6, OSTC, PSMA1, CDH9, MYC, CTSL, MYCN, KLF4, PSMC5, TWIST2, PARVA, POMT1, SPCS3, MIR9-3, CADM1, ARHGAP32, STT3A, LAMC2, PSMD13, ANG, CDC42, H2BC21, CLDN5, ACTC1,
H4C8, F11R, MCRIP1, IL6R, IL6, H4C12, SUZ12, H3-3B, CLDN10, PSMC3, ACTN1, CLDN6, KRT14, CDH7, H2BC6, CDH5, PRKCSH, SDK2, LAMA3, SP1, H2BC13, SMARCA4, H2BC5, PSMD6, JAK1,
ARHGEF6, ANGPTL4, COL17A1, PVR, PARD6G, PSMA2, PRDM8, RAC1, PALS1, TESK1, SNAI2, CLDN18, MIR9-2, PSMC2, SDK1, HDAC1, VASP, H4C3, KRT5, CSNK2A3, H4C1, PSMD8, RACK1, PARD6A, MIR200C,
CDH2, H3C14, H2BC11, FBLIM1, JUP, DAD1, HACE1, H2BC9, H4C4, ADAM33, H3C11, CLDN12, CDH6, TFAP2A, ELMO1, CSNK2A1, MAPK1, IL6ST, RBBP4, CDH8, CLDN8, ADAM19, CADM3, PSMB2, TNRC6C,
CDH18, SPCS2, H2AC7, PSMD14, FLNC, HEYL, STAT3, SIRT1, VAV2, PSMD2, SOX10, CDH15, ACTG2, LAMB3, H3C13, H3C4, TNRC6A, RB1, ARID1A, RPN2, H2BC15, H3C7, H4C11, H2BC12, CLDN14,
TIAM1, PSMD12, CDH13, FOXQ1, H4C15, CLDN23, CLDN15, PSMD7, H3C15, PLEC, CTNND1, H2BC7, H3C8, FOXA2, ACTA1, MIR10B, BIRC2, PSMD1, H2BC4, DNTTIP1, AGO4, FARP2, ACTB, UBA52, VCL,
FLNA, CDH3, CLDN9, CTSS, CLDN7, AGO3, H2AC20, SPCS1, CLDN20, RPS27A, CTNNA1, PSMA5, AGO1, FOXF1, AGO2, CD151, CADM2, FYN, H2AC14, CLDN4, CDH11, H3C2, AMOT, ACTA2, ZNF217,
H3C1, DDOST, H4C13, PIP5K1C, PSMB4, H2BC8, SEC11C, H2BC1, PSMB7, RBBP7, ZEB2, CTBP2, H4C6, ITGB1, PSMB6, ZMYM2, H2AZ2, ILF3, CSNK2A2, H2BC12L, MOV10, PSMA6, H4C5, H3C6, PCSK6,
CDH10, NECTIN1

Set: REACTOME_CELL_JUNCTION_ORGANIZATION
Cell junction organization
Exact source: R-HSA-446728
